Organism: Homo sapiens
Source: Enrichr library DisGeNET
Set type: genes associated with a disease
Resource: https://www.disgenet.org

Genes (261):
ABCA1, ABCC1, ABCG1, ACE, ACE2, ADIPOQ, ADM2, ADORA1, AGER, AGT, AGTR1, AHSA1, AIMP2, AKR1B1, AKT1, ALB, ANGPT2, ANGPTL2, APC, APOA1, APOE, APOH, APPL1, APRT, ARG1,
ARG2, ATM, ATN1, ATP1A1, BACE2, BCL2L1, BDNF, BMP4, BMPR2, BPIFB4, BRCA1, CAT, CAV1, CBS, CDH5, CETP, CHP1, CHST3, CLDN5, CLIC4, CNBP, COL15A1, COLEC12, CRH, CRK,
CRMP1, CRP, CX3CR1, CXCL10, CXCL8, CYBB, CYP2J2, CYP4A11, CYP4F3, DAPK2, DCTN3, DCTN4, DDAH1, DDAH2, DECR1, DENR, DNM1L, DUOX1, DUOX2, DYNC1H1, EDN1, EDNRA, EDNRB, ENG, ENPP1,
ENPP2, ESM1, EXTL3, F3, FCGR2B, FCGR2C, FGB, FGF13, FGF2, FLT1, FOXO1, FOXP3, G6PD, GABPA, GATA5, GCH1, GCK, GCLC, GDF15, GLA, GLO1, GNB3, GORASP1, GRAP2, GRK2,
GTF2H1, HDAC2, HGF, HIF1A, HLA-DRB1, HMGB1, HMOX1, HNF1A, HP, HSP90AA1, HTRA4, ICAM1, IL10, IL17A, IL1B, IL6, IRF1, IRS1, ITGAM, ITGB2, KHDRBS1, KL, KLF2, LCN2, LIPA,
LMNA, LOC102724560, LOX, LPA, MALAT1, MAOA, MAOB, MAPK1, MAPK14, MAPK7, MIR122, MIR126, MIR130A, MIR19B1, MIR21, MIR216A, MIR22, MIR33A, MIR492, MMP9, MOK, MT-CO1, MT-CO2, MTG1, MTHFR,
MTNR1B, NANOS3, NFE2L2, NFKB1, NIF3L1, NLRP3, NOG, NOS2, NOS3, NOTCH3, NOX1, NOX4, NOX5, NR3C2, NUP62, OGT, OLR1, OR10A4, PCNA, PDE5A, PEAR1, PECAM1, PER2, PF4, PGF,
PGR-AS1, PHB2, PLA2G10, PLA2G2A, PNPLA2, POLDIP2, POMC, PON1, PPARG, PPIG, PRH2, PRKAA1, PRKAA2, PRKAB1, PROCR, PTEN, PTGS1, PTGS2, PTH, PTK2B, PTPN1, PTX3, PXDN, PXN, RABGEF1,
RAC1, RAP1A, RELA, REN, RETN, RNF19A, ROCK1, ROS1, RPS6KB1, S100A1, S100A8, S100A9, S100B, SELE, SELL, SELP, SERPINE1, SERPINF1, SGMS2, SIRT1, SIRT1-AS, SLC2A6, SLC2A9, SLC33A1, SLC7A1,
SLMAP, SMG1, SOD2, SPRR2A, SQSTM1, SRC, SREBF2, STAT1, STK11, STOX1, SYT1, TERF2IP, TFPI, TGFB1, TGFBR1, THBD, TLR2, TNF, TNFRSF11B, TRAF3IP2, TRIB3, TXNIP, UCP2, UTRN, UTS2,
VCAM1, VDR, VEGFA, VIM, VLDLR, VPS51, VWF, WNK1, WNT3A, XDH, ZYX

Gene set: Endothelial dysfunction
